CTCF_fibroblast of skin of abdomen_hg19_2
Homo sapiens, Harmonizome dataset ENCODE Transcription Factor Binding Site Profiles

Set type: transcription factor binding site profile
Association: gene-transcription factor binding site profile associations by binding of transcription factor near transcription start site of gene in cell line
Measurement: transcription factor DNA-binding by ChIP-seq

Genes (2162):
A2ML1, A4GALT, AAA1, AAAS, AADACL4, AADAT, AAGAB, AAK1, AAMDC, AAMP, AANAT, AARS2, AASDHPPT, AASS, AATF, ABCA1, ABCA15P, ABCA17P, ABCA2, ABCA3, ABCA7, ABCB10, ABCB6, ABCB7, ABCB8,
ABCC10, ABCC4, ABCC5, ABCD1, ABCD2, ABCD4, ABCE1, ABCF2, ABHD12, ABHD14A, ABHD14A-ACY1, ABHD14B, ABHD15, ABHD17C, ABHD18, ABHD3, ABHD4, ABHD5, ABHD6, ABHD8, ABI1, ABI2, ABI3BP, ABITRAM, ABL1,
ABLIM3, ABR, ABT1, ABTB2, ABTB3, ACAA1, ACACA, ACAD10, ACAD11, ACAD8, ACADSB, ACADVL, ACAP2, ACAP3, ACAT1, ACBD3, ACBD4, ACBD5, ACBD6, ACBD7, ACCS, ACER2, ACER3, ACHE, ACIN1,
ACKR3, ACO1, ACOT1, ACOT11, ACOT12, ACOT13, ACOT2, ACOT7, ACOX1, ACP1, ACP2, ACP6, ACRV1, ACSF2, ACSL3, ACSS2, ACTB, ACTC1, ACTL10, ACTL6A, ACTL8, ACTN1, ACTR1A, ACTR1B, ACTR3,
ACTR3B, ACTR6, ACTR8, ACTRT3, ACVR1, ACVR1C, ACVR2A, ACY1, ACYP1, ACYP2, ADAM10, ADAM12, ADAM15, ADAM17, ADAM23, ADAM32, ADAM33, ADAM9, ADAMTS1, ADAMTS10, ADAMTS12, ADAMTS14, ADAMTS15, ADAMTS16, ADAMTS17,
ADAMTS2, ADAMTS3, ADAMTS4, ADAMTS5, ADAMTS6, ADAMTS7, ADAMTS8, ADAMTS9, ADAMTS9-AS2, ADAMTSL1, ADAMTSL2, ADAMTSL4, ADAMTSL5, ADAP1, ADAP2, ADCK1, ADCK5, ADCY4, ADCY9, ADCYAP1, ADD2, ADGRB2, ADGRG2, ADIRF, ADISSP,
ADK, ADM, ADM5, ADNP, ADORA1, ADORA2B, ADPGK, ADPRM, ADPRS, ADRA1B, ADRA1D, ADRA2A, ADRA2B, ADRB2, ADRB3, ADRM1, ADSL, ADSS1, ADSS2, AEBP1, AFF1, AFF4, AFG3L2, AFMID, AFP,
AFTPH, AGA, AGAP1, AGAP11, AGAP3, AGBL3, AGBL5, AGFG1, AGMAT, AGO1, AGO2, AGPAT2, AGPS, AGRN, AGTPBP1, AGTRAP, AHCY, AHCYL1, AHI1, AHNAK, AHSA1, AHSG, AIG1, AIMP2, AIP,
AIPL1, AIRIM, AJAP1, AJM1, AJUBA, AK3, AK5, AK9, AKAP1, AKAP10, AKAP5, AKAP7, AKAP8L, AKIRIN2, AKR1A1, AKR1B1, AKR1B15, AKR1C2, AKR7A2, AKR7A2P1, AKT2, ALAD, ALAS1, ALCAM, ALDH16A1,
ALDH1A2, ALDH1B1, ALDH1L2, ALDH3A2, ALDH3B1, ALDH4A1, ALDH5A1, ALDH7A1, ALDH9A1, ALG10, ALG10B, ALG11, ALG12, ALG13, ALG1L1P, ALG2, ALG3, ALG5, ALG6, ALG8, ALG9, ALK, ALKAL2, ALKBH1, ALKBH2,
ALKBH4, ALKBH5, ALKBH7, ALKBH8, ALMS1, ALOX12P2, ALOXE3, ALPL, ALS2, ALS2CL, AMACR, AMDHD1, AMER1, AMFR, AMIGO2, AMIGO3, AMMECR1L, AMN1, AMOTL1, AMOTL2, AMPD3, AMZ1, ANAPC1, ANAPC10, ANAPC2,
ANAPC4, ANAPC7, ANG, ANGEL1, ANGPT1, ANGPTL2, ANGPTL4, ANGPTL5, ANKAR, ANKH, ANKIB1, ANKLE1, ANKLE2, ANKMY1, ANKRD10, ANKRD11, ANKRD13B, ANKRD13C, ANKRD17, ANKRD18A, ANKRD18DP, ANKRD19P, ANKRD2, ANKRD20A4P, ANKRD20A5P,
ANKRD30BL, ANKRD31, ANKRD34A, ANKRD36, ANKRD36B, ANKRD37, ANKRD39, ANKRD40, ANKRD42, ANKRD44, ANKRD46, ANKRD50, ANKRD52, ANKRD53, ANKRD6, ANKRD63, ANKRD9, ANKS6, ANO3, ANO5, ANO6, ANO9, ANP32B, ANP32E, ANTKMT,
ANTXR1, ANTXR2, ANXA1, ANXA11, ANXA2P2, ANXA2R, ANXA3, ANXA4, ANXA5, ANXA6, ANXA7, AOC2, AOX1, AP1AR, AP1G2, AP1S3, AP2A2, AP3B1, AP3M1, AP3M2, AP3S1, AP4B1, AP4E1, AP5M1, AP5S1,
APAF1, APBA1, APBA3, APBB1, APBB1IP, APBB2, APC, APC2, APH1B, API5, APLF, APLP2, APMAP, APOA1, APOA5, APOB, APOBEC1, APOBEC3B, APOBEC3C, APOE, APOL2, APOM, APOO, APP, APPL2,
APRT, AQP3, AQP6, AQP7, AQR, ARAF, ARAP1, ARB2A, ARCN1, ARF1, ARF3, ARF4, ARF5, ARF6, ARFGAP2, ARFIP1, ARFRP1, ARG2, ARHGAP10, ARHGAP12, ARHGAP17, ARHGAP18, ARHGAP19, ARHGAP19-SLIT1, ARHGAP21,
ARHGAP22, ARHGAP24, ARHGAP26, ARHGAP27, ARHGAP29, ARHGAP4, ARHGAP42, ARHGDIA, ARHGEF1, ARHGEF12, ARHGEF16, ARHGEF17, ARHGEF2, ARHGEF3, ARHGEF39, ARHGEF40, ARHGEF7, ARID1A, ARID2, ARID4B, ARID5A, ARID5B, ARIH1, ARIH2, ARIH2OS,
ARK2N, ARL10, ARL15, ARL2, ARL2-SNX15, ARL2BP, ARL3, ARL4A, ARL5A, ARL5C, ARL6, ARL6IP1, ARL6IP5, ARL6IP6, ARL8B, ARMC10, ARMC12, ARMC2, ARMC5, ARMC6, ARMCX5, ARMCX5-GPRASP2, ARMCX6, ARMH1, ARMH4,
ARPC1A, ARPC3, ARPC5, ARPC5L, ARPP19, ARRB1, ARRB2, ARRDC1-AS1, ARRDC3, ARSA, ARSB, ARSI, ARSJ, ARSK, ART4, ARTN, ASAH1, ASAP1, ASAP1-IT1, ASAP2, ASAP3, ASB2, ASB6, ASB8, ASB9P1,
ASF1A, ASF1B, ASGR1, ASIC1, ASNS, ASNSD1, ASPA, ASPHD1, ASTL, ATAD1, ATAD2, ATAD2B, ATAD3A, ATCAY, ATF1, ATF2, ATF4, ATF6, ATF7IP, ATG101, ATG12, ATG13, ATG16L1, ATG16L2, ATG2A,
ATG2B, ATG3, ATG4C, ATG7, ATL1, ATL2, ATL3, ATM, ATMIN, ATN1, ATOH7, ATOH8, ATOX1, ATP10D, ATP11C, ATP13A1, ATP1B1, ATP1B3, ATP2A2, ATP2B4, ATP5F1D, ATP5F1E, ATP5MC2, ATP5MC3, ATP5ME,
ATP5MG, ATP5MJ, ATP5PB, ATP5PF, ATP5PO, ATP6V0A1, ATP6V0B, ATP6V0CP3, ATP6V0D1, ATP6V0E1, ATP6V0E2, ATP6V1A, ATP6V1B2, ATP6V1D, ATP6V1F, ATP6V1G1, ATP6V1G2, ATP6V1H, ATP7A, ATP7B, ATP8B2, ATP8B3, ATP9A, ATPAF2, ATR,
ATXN1, ATXN2L, ATXN3, ATXN7L1, ATXN7L3, ATXN7L3B, AURKAIP1, AVIL, AVPI1, AVPR1A, AXDND1, AXIN1, AXIN2, AZGP1P1, AZI2, AZIN1, AZIN2, B2M, B3GALNT1, B3GALNT2, B3GALT2, B3GALT4, B3GALT6, B3GAT2, B3GLCT,
B3GNT9, B4GALNT1, B4GALT1, B4GALT3, B4GALT4, B9D1, BACC1, BACE1, BACE2, BAG1, BAG2, BAG3, BAIAP2L1, BAK1, BAMBI, BANF1, BANF2, BANK1, BANP, BAP1, BARX2, BASP1, BATF2, BATF3, BAZ1A,
BAZ1B, BAZ2A, BBIP1, BBOX1, BBS1, BBS10, BBS12, BBS4, BBS5, BCAM, BCAP29, BCAP31, BCAR3, BCAS4, BCAT1, BCCIP, BCDIN3D, BCL11A, BCL11B, BCL2, BCL2A1, BCL2L1, BCL2L12, BCL2L13, BCL6B,
BCL7C, BCLAF1, BCO2, BCR, BCRP2, BCS1L, BDH2, BDKRB1, BDNF, BDNF-AS, BDP1, BECN1, BEND3, BEND6, BEST1, BEST4, BFSP1, BGN, BHLHA9, BHLHE40, BHLHE41, BHMT, BICD1, BICD2, BICDL1,
BICDL2, BICDL3P, BIK, BIN1, BIRC2, BIRC3, BIRC7, BIVM, BKGD, BLCAP, BLID, BLM, BLOC1S1, BLOC1S1-RDH5, BLOC1S2, BLOC1S3, BLOC1S5, BLOC1S5-TXNDC5, BLOC1S6, BLVRB, BMAL1, BMF, BMP1, BMPER, BMPR1A,
BMPR1B, BMPR2, BNC2, BNIP1, BNIP2, BNIP3, BOC, BOD1, BOD1L1, BOLA3, BOLA3-DT, BOLL, BORCS6, BPGM, BPI, BPIFA2, BPTF, BRAF, BRAP, BRAT1, BRCA1, BRD4, BRD7, BRD8, BRF2,
BRINP2, BRIX1, BRK1, BRMS1, BRMS1L, BRPF1, BRPF3, BRWD1, BRWD1-AS1, BRWD3, BTBD1, BTBD10, BTBD17, BTBD18, BTBD19, BTBD7, BTC, BTD, BTF3, BTG1, BTG2, BTG3, BTN2A1, BTN2A2, BTN2A3P,
BUB1, BYSL, BZW1, C10orf95, C11orf24, C11orf71, C11orf86, C11orf87, C12orf42, C12orf56, C12orf57, C12orf71, C14orf119, C14orf132, C15orf40, C15orf61, C16orf86, C16orf95, C17orf100, C17orf58, C17orf75, C18orf54, C19orf12, C19orf25, C19orf44,
C19orf53, C1GALT1, C1orf115, C1orf122, C1orf174, C1orf220, C1orf35, C1orf50, C1orf52, C1orf54, C1orf56, C1QBP, C1QC, C1QL1, C1QL3, C1QL4, C1QTNF1, C1QTNF3, C1R, C1RL, C1RL-AS1, C1S, C20orf203, C20orf96, C21orf58,
C22orf23, C22orf46P, C2CD3, C2CD4A, C2CD5, C2orf42, C2orf81, C3orf18, C3orf36, C3orf49, C3orf52, C4orf33, C4orf46, C5orf15, C5orf22, C6orf120, C6orf132, C6orf52, C6orf89, C7orf57, C8G, C8orf34, C8orf76, C9orf163, C9orf40,
C9orf43, C9orf50, C9orf72, CA11, CA13, CA14, CA2, CAAP1, CAB39, CAB39L, CABCOCO1, CABLES2, CACHD1, CACNA1A, CACNA1C, CACNA1S, CACNA2D1, CACNB3, CACYBP, CAD, CADM1, CADM2, CADPS, CADPS2, CAGE1,
CALB2, CALCB, CALCRL, CALM2, CALR, CALR3, CALU, CAMK2D, CAMK4, CAMLG, CAMTA1, CAMTA2, CAP1, CAPG, CAPN1, CAPN10, CAPN5, CAPN7, CAPNS1, CAPRIN2, CAPSL, CAPZA2, CARD16, CARD6, CARD8,
CARD9, CARINH, CARM1, CARNMT1, CARS1, CARS2, CASC2, CASD1, CASK, CASKIN1, CASKIN2, CASP10, CASP2, CASP3, CASP6, CASP7, CASP8, CASP9, CAST, CATIP, CATSPER4, CATSPERD, CATSPERG, CATSPERT, CAV1,
CBFB, CBL, CBLL1, CBLN2, CBR4, CBX2, CBX4, CBX5, CBX6, CBX8, CBY3, CC2D2B, CCBE1, CCDC102A, CCDC107, CCDC110, CCDC124, CCDC127, CCDC142, CCDC144BP, CCDC144CP, CCDC148, CCDC149, CCDC150, CCDC159,
CCDC163, CCDC171, CCDC174, CCDC175, CCDC178, CCDC18, CCDC184, CCDC24, CCDC28A, CCDC38, CCDC39, CCDC40, CCDC42, CCDC43, CCDC50, CCDC59, CCDC6, CCDC63, CCDC66, CCDC69, CCDC7, CCDC71L, CCDC73, CCDC80, CCDC83,
CCDC85A, CCDC85B, CCDC86, CCDC87, CCDC88A, CCDC88B, CCDC88C, CCDC90B, CCDC93, CCDC97, CCDC9B, CCER1, CCL1, CCL27, CCN1, CCN2, CCNA2, CCNB1IP1, CCNB2, CCND1, CCNDBP1, CCNE2, CCNF, CCNG1, CCNH,
CCNI2, CCNK, CCNL1, CCNL2, CCNP, CCNT1, CCNT2, CCNYL1, CCP110, CCPG1, CCR1, CCR10, CCR5, CCS, CCT2, CCT3, CCT6A, CCZ1, CCZ1B, CD14, CD160, CD164, CD209, CD274, CD276,
CD2BP2, CD300LB, CD300LG, CD302, CD38, CD44, CD47, CD55, CD58, CD59, CD6, CD63, CD72, CD80, CD82, CD8A, CDA, CDADC1, CDAN1, CDC123, CDC14A, CDC20, CDC20B, CDC25B, CDC26,
CDC34, CDC37, CDC37L1, CDC40, CDC42, CDC42BPA, CDC42BPB, CDC42BPG, CDC42EP1, CDC42EP2, CDC42EP3, CDC42EP4, CDC42SE1, CDC42SE2, CDC7, CDC73, CDCA4, CDCA8, CDH11, CDH13, CDH2, CDH22, CDH23, CDH24, CDH4,
CDIN1, CDIPT, CDK13, CDK14, CDK17, CDK20, CDK2AP1, CDK3, CDK5, CDK5RAP1, CDK5RAP3, CDK8, CDK9, CDKL1, CDKL4, CDKN1C, CDKN2A, CDKN2A-AS1, CDKN2AIP, CDKN2B, CDKN2B-AS1, CDKN2C, CDKN3, CDON, CDR2L,
CDRT15P3, CDS1, CDS2, CDV3, CDYL2, CEACAM1, CEACAM3, CEACAM5, CEACAM6, CEACAM8, CEBPA, CEBPB, CEBPD, CEBPE, CEBPG, CEBPZ, CECR7, CELF1, CELF5, CELSR3, CEMIP, CENATAC, CENPA, CENPB, CENPF,
CENPH, CENPL, CENPM, CENPN, CENPO, CENPP, CENPS, CENPS-CORT, CENPV, CENPW, CEP104, CEP120, CEP126, CEP135, CEP152, CEP162, CEP164, CEP19, CEP192, CEP350, CEP44, CEP57, CEP57L1, CEP70, CEP85,
CEP95, CERCAM, CERS1, CES3, CES4A, CETN3, CETN4P, CFAP126, CFAP161, CFAP20, CFAP206, CFAP210, CFAP276, CFAP299, CFAP410, CFAP418, CFAP52, CFAP58, CFAP61, CFAP68, CFAP69, CFAP73, CFAP77, CFAP90, CFAP95,
CFAP97D1, CFL1, CFL1P1, CFLAR, CFLAR-AS1, CGB1, CGB2, CGB7, CGN, CGRRF1, CH25H, CHAC2, CHAF1A, CHAMP1, CHCHD10, CHCHD4, CHCHD5, CHCT1, CHD1L, CHD2, CHD3, CHD6, CHD9, CHDH, CHEK1,
CHEK2, CHLSN, CHMP1B, CHMP4A, CHMP5, CHN1, CHP1, CHPF, CHPT1, CHRAC1, CHRM1, CHRNA1, CHRNA5, CHRNE, CHST11, CHST12, CHST13, CHST2, CHST7, CHSY1, CHSY3, CHTOP, CHUK, CIAO1, CIART,
CIB1, CIB2, CIDEB, CILP, CIMIP2C, CIMIP5, CIMIP6, CIRBP, CIRBP-AS1, CIROZ, CISD1, CISD3, CISH, CITED2, CIZ1, CKB, CKLF, CKLF-CMTM1, CKS1B, CLASP2, CLCF1, CLCN2, CLCN3, CLDN1, CLDN11,
CLDN2, CLDN23, CLEC11A, CLEC12B, CLEC14A, CLEC2A, CLGN, CLIC4, CLIC6, CLIP1, CLIP3, CLMB, CLMP, CLN3, CLNS1A, CLOCK, CLP1, CLPB, CLPX, CLSPN, CLSTN2, CLTA, CLTB, CLTCL1, CLU,
CLUL1, CLXN, CLYBL, CMAHP, CMC2, CMIP, CMKLR1, CMPK1, CMPK2, CMSS1, CMTM2, CMTM3, CMTM6, CMTM8, CNDP2, CNEP1R1, CNIH1, CNIH4, CNKSR3, CNN3, CNNM1, CNNM2, CNNM3, CNNM4, CNOT10,
CNOT11, CNOT4, CNOT6L, CNOT8, CNPPD1, CNPY1, CNPY2, CNPY3, CNRIP1, CNTD1, CNTFR, CNTNAP1, CNTROB, COA3, COA5, COBLL1, COG1, COG2, COG3, COG5, COG8, COIL, COL11A1, COL12A1, COL13A1,
COL14A1, COL16A1, COL1A1, COL1A2, COL20A1, COL21A1, COL23A1, COL26A1, COL27A1, COL4A1, COL4A2, COL5A1, COL5A2, COL6A2, COL6A4P1, COL8A1, COL8A2, COL9A2, COLCA1, COLEC12, COMMD2, COMMD6, COMMD7, COMMD8, COMT,
COMTD1, COPA, COPB2, COPE, COPS2, COPS3, COPS4, COPS5, COPS7B, COPS8, COPZ1, COPZ2, COQ10A, COQ10B, COQ2, COQ5, COQ6, COQ8B, CORIN, CORO1C, CORO2A, CORO2B, CORO7, CORO7-PAM16, COTL1,
COX11, COX14, COX15, COX20, COX6A1, COX6C, COX7A2L, COX7B, COX8A, COXFA4L3, CPAP, CPE, CPEB2, CPEB3, CPEB4, CPED1, CPN2, CPNE2, CPNE3, CPNE4, CPNE7, CPNE8, CPPED1, CPS1-IT1, CPSF1,
CPSF2, CPSF3, CPSF7, CPT1C, CPT2, CPZ, CRABP2, CRACR2A, CRADD, CRB2, CRBN, CRCP, CREB1, CREB3, CREB3L1, CREB3L2, CREB3L4, CREB5, CREBBP, CREBL2, CREBRF, CREBZF, CREG2, CRELD1, CRELD2,
CREM, CRH, CRIM1, CRIP1, CRIPT, CRK, CRKL, CRLF3, CRLS1, CRNDE, CRTC2, CRTC3, CRY1, CRY2, CRYBB2P1, CRYBG1, CRYM, CRYZ, CSDE1, CSF1, CSF1R, CSF3, CSHL1, CSK, CSMD3,
CSNK1A1, CSNK1G1, CSNK1G2, CSNK2A2, CSPP1, CSRNP1, CSRNP3, CSRP1, CSRP2, CST9, CSTF2, CSTF3, CT62, CTBP2, CTC1, CTCF, CTDNEP1, CTDSPL2, CTH, CTHRC1, CTIF, CTNNA1, CTNNA3, CTNNBL1, CTNND1,
CTPS1, CTPS2, CTR9, CTRL, CTSA, CTSL, CTSO, CTTNBP2, CTTNBP2NL, CTU1, CTXN1, CUL4A, CUL5, CUTA, CUTC, CUX1, CWC27, CWF19L2, CXADR, CXCL1, CXCL11, CXCL12, CXCL2, CXCL3, CXCR1,
CXCR5, CXorf58, CXorf66, CXXC1, CXXC5, CYB561, CYB561D1, CYB561D2, CYB5A, CYB5B, CYB5D1, CYB5R1, CYB5R4, CYBRD1, CYC1, CYLD, CYP1B1, CYP20A1, CYP26C1, CYP27B1, CYP2R1, CYP3A7, CYP46A1, CYP4V2, CYP51A1,
CYP7B1, CYREN, CYSTM1, CYTH3, CYTL1, D2HGDH, DAAM1, DAAM2, DAB1, DAB2, DAB2IP, DACT1, DACT3, DAD1, DAGLA, DALRD3, DAPK2, DAPK3, DARS2, DAZAP1, DAZAP2, DBIL5P, DBP, DCAF12, DCAF13,
DCAF15, DCAF16, DCAF17, DCAF5, DCAF6, DCBLD1, DCC, DCDC1, DCLK3, DCLRE1A, DCLRE1B, DCLRE1C, DCTD, DCTN1, DCTN2, DCTN4, DCTN6, DCTPP1, DCUN1D2, DCUN1D4, DCXR, DDAH1, DDAH2, DDB1, DDB2,
DDHD1, DDHD2, DDI2, DDIAS, DDIT4, DDOST, DDR2, DDX1, DDX10, DDX11, DDX17, DDX18, DDX19B, DDX20, DDX21, DDX23, DDX27, DDX3X, DDX41, DDX46, DDX47, DDX49, DDX5, DDX52, DDX55,
DDX6, DDX60, DEAF1, DECR1, DECR2, DEDD, DEDD2, DEF6, DEF8, DEFB121, DEFB123, DEFB132, DEGS1, DEK, DEMA1, DENND1A, DENND1C, DENND2C, DENND3, DENND4A, DENND4B, DENND5B, DENND6B, DENR, DEPDC1,
DEPDC1B, DEPDC5, DEPDC7, DEPP1, DEPTOR, DERL2, DESI1, DESI2, DET1, DFFB, DGAT1, DGCR2, DGCR6, DGKA, DGKD, DGKH, DGKI, DHFR, DHODH, DHRS12, DHRS13, DHRS3, DHRS4, DHRS4-AS1, DHRS4L1,
DHRS7, DHTKD1, DHX29, DHX34, DHX35, DHX36, DHX8, DHX9, DIAPH1, DIAPH2, DIP2B, DIPK2A, DIRAS2, DIRAS3, DIRC3, DISC1, DIXDC1, DKK1, DKK2, DKKL1, DLC1, DLD, DLEC1, DLEU1, DLG4,
DLK2, DLL3, DLL4, DLX1, DLX2, DLX3, DMAC2, DMAC2L, DMAP1, DMPK, DMTN, DMXL1, DMXL2, DNAAF1, DNAAF2, DNAAF3, DNAAF9, DNAH7, DNAJA1, DNAJA2, DNAJA4, DNAJB14, DNAJB2, DNAJB8-AS1, DNAJC1,
DNAJC10, DNAJC11, DNAJC15, DNAJC16, DNAJC17, DNAJC21, DNAJC22, DNAJC24, DNAJC27, DNAJC27-AS1, DNAJC6, DNAJC7, DNAJC9, DNAJC9-AS1, DNASE1, DNER, DNLZ, DNM1, DNM2, DNM3OS, DNMBP, DNMT3A, DNPEP, DNPH1, DNTTIP1,
DOC2GP, DOCK5, DOCK6, DOCK9, DOK2, DOLK, DOP1A, DPAGT1, DPEP3, DPF2, DPF3, DPH1, DPH2, DPH3, DPH7, DPM1, DPP3, DPP8, DPP9, DPY19L1, DPY19L2P3, DPYD, DPYSL3, DPYSL5, DR1,
DRC12, DRC2, DRC8, DRD1, DRD3, DROSHA, DSE, DSEL, DSN1, DSTYK, DTD1, DTD2, DTL, DTWD1, DTWD2, DTX4, DUS4L, DUSP1, DUSP10, DUSP11, DUSP12, DUSP13B, DUSP14, DUSP16, DUSP18,
DUSP19, DUSP23, DUSP28, DUSP3, DUSP4, DUSP5, DUSP7, DUT, DVL1, DYNC1I2, DYNC1LI1, DYNC1LI2, DYNC2H1, DYNLL1, DYNLL2, DYRK2, DYRK3, DZIP1L, DZIP3, E2F1, E2F3, E2F5, E4F1, EAF1, EARS2,
EBF1, EBF2, ECE2, ECEL1P2, ECH1, ECHDC2, ECI1, ECI2, ECSCR, ECSIT, EDAR, EDEM2, EDEM3, EDN1, EDN2, EED, EEF1A1, EEF1D, EEF2, EEF2K, EEIG2, EFCAB10, EFCAB11, EFCAB13, EFCAB7,
EFEMP2, EFHD1, EFNA4, EFNB1, EFNB2, EFR3B, EGFEM1P, EGFR, EGLN2, EGR1, EGR2, EGR3, EHBP1, EHBP1L1, EHD1, EHD2, EHD3, EHD4, EHMT1, EI24, EID1, EID2, EID2B, EIF1, EIF1AD,
EIF1AY, EIF1B, EIF2A, EIF2AK3, EIF2B2, EIF2B4, EIF2B5, EIF2D, EIF2S1, EIF2S2, EIF2S3, EIF3E, EIF3F, EIF3G, EIF3J, EIF4A1, EIF4E, EIF4E2, EIF4EBP1, EIF4EBP2, EIF4EBP3, EIF4ENIF1, EIF4G2, EIF4H, EIF5,
EIF5A2, EIF5B, ELAVL3, ELF3, ELF5, ELFN1, ELFN2, ELK4, ELL, ELL2, ELL3, ELMO1, ELMO2, ELMO3, ELMOD1, ELMOD2, ELMOD3, ELN, ELOF1, ELOVL1, ELOVL2, ELOVL4, ELP3, ELP5, ELP6,
EMC4, EMC6, EMC9, EME2, EMID1, EML3, EML5, EML6, EMP2, EMSY, EMX2, ENC1, ENDOG, ENG, ENKD1, ENO1, ENO1-AS1, ENOPH1, ENOSF1, ENOX1, ENOX2, ENPP1, ENTPD3-AS1, ENTPD4, ENTPD6,
ENTPD7, ENTREP3, ENY2, EOGT, EOLA2, EP300, EP400, EPAS1, EPB41L2, EPB41L4A, EPB41L4A-AS1, EPB41L4B, EPB42, EPC1, EPC2, EPCIP-AS1, EPDR1, EPHA1, EPHA2, EPHA4, EPHA5, EPHA6, EPHB1, EPHB2, EPHB3,
EPHB4, EPHB6, EPHX1, EPHX3, EPM2A, EPM2AIP1, EPN1, EPN3, EPO, EPOR, EPPIN, EPPIN-WFDC6, EPRS1, EPS15, EPS8, EPS8L2, ERAL1, ERAP1, ERBB2, ERBB3, ERBIN, ERC1, ERCC4, ERCC5, ERCC6,
ERCC6L2, ERGIC1, ERI2, ERICH6, ERLIN1, ERLIN2, ERMARD, ERMN, ERMP1, ERP27, ERP29, ERVK13-1, ESAM, ESCO1, ESD, ESPL1, ESPN, ESR1, ESRP1, ESRRA, ESS2, ESYT1, ESYT2, ETFB, ETFDH,
ETS2, ETV1, ETV3, ETV6, ETV7, EVA1C, EVC, EVC2, EVI5L, EWSAT1, EXD1, EXD3, EXO1, EXOC2, EXOC5, EXOC7, EXOG, EXOSC1, EXOSC3, EXOSC4, EXOSC6, EXOSC8, EXPH5, EXT1, EXT2,
EXTL3, EYA1, EYA3, EZH1, F10, F11R, F13B, F2R, F2RL1, F3, F5, FAAP100, FAAP20, FABP5, FABP6, FADD, FADS1, FADS2, FADS3, FAF1, FAF2, FAHD2A, FAM107A, FAM107B, FAM111A,
FAM111B, FAM114A1, FAM117A, FAM117B, FAM124A, FAM131C, FAM133B, FAM149A, FAM151B, FAM156A, FAM161A, FAM161B, FAM162A, FAM167A, FAM167B, FAM171A1, FAM171A2, FAM171B, FAM174B, FAM177B, FAM180A, FAM184A, FAM193B, FAM194C, FAM199X,
FAM201A, FAM204A, FAM241A, FAM241B, FBXW10B, FHIP1A, FHIP2A, FHIP2B, FIMP1, FMC1, FYB2, GASK1B, GOLM2, GON7, GPAT4, GRK2, GSDME, HDHD5, HOATZ, HROB, HYCC1, HYCC2, IFT38, INAVA, INSYN2A,
INSYN2B, INTS15, INTS6L, IRX2-DT, KCNJ5-AS1, KNL1, LIAT1, LINC01621, LINC02210, LINC02716, LINC02870, LINC02872, LINC02875, LINC02908, LINC02913, LINC03040, LTAP1, MACIR, MAIP1, MEIOC, MICOS13, MIDEAS, MIR1915HG, MIR646HG, MISO1,
MIX23, MRNIP, MTRES1, MTRFR, MUCL3, MYG1, NALF1, NALF2, NAXD, NAXE, NCBP3, NIBAN1, NIBAN2, NKAPD1, NOCT, ODAD1, ODAD3, ODAPH, ODR4, OTULINL, PABIR1, PCOTH, PGCKA1, PHETA2, PIERCE1,
PJVK, PKD1L1-AS1, POLR1G, POPDC1, POPDC1-AS1, POU2AF3, PRMT2IP, PSME3IP1, RAB5IF, RBIS, RETREG2, RETREG3, REX1BD, RIGI, RIOX1, RRM2, RTL10, RTL8A, SAMTOR, SAXO5, SGF29, SLIRP-OT1, SLX9, SMIM29, SNHG32,
SPACDR, SPMIP4, STMP1, STUM, TAFA2, TAFA3, TAFA5, TASOR, TCIM, TEDC1, TEX55, TIMCC, TLE5, TMEM250, TMEM266, TMEM267, TOGARAM1, TRAPPC14, TRIR, TRMO, TSPOAP1, UQCC4, UQCC6, UTP25, VCF2,
VMA22, VPS35L, VPS50, VSIR, WHRN, XTBD1, YJU2, YWHAH-AS1, ZBED11, ZFTA, ZFTRAF1, ZNF22-AS1
